GO term: regulation of endocytic recycling
Species: Gallus gallus
Database: Gene Ontology annotations
Description: Any process that modulates the frequency, rate or extent of endocytic recycling.
Identifier: GO:2001135
Parent terms: is a regulation of intracellular transport; is a regulation of vesicle-mediated transport
Regulates: regulates endocytic recycling
Child terms with annotated genes: negative regulation of endocytic recycling (1); positive regulation of endocytic recycling (3)
Aspect: biological process
Evidence codes: IBA biological aspect of ancestor; IEA electronic annotation; ISS sequence or structural similarity

Genes annotated directly (2):
- INPP5F (inositol polyphosphate-5-phosphatase F): involved in, IBA; IEA
- RAB11A (RAB11A, member RAS oncogene family): involved in, IEA; ISS

Genes annotated directly: involved in, IEA (4):
ATP9A BVES RAB11FIP3 SH3TC2

Further genes annotated to more specific terms (4):
- ACTN2 (actinin alpha 2)
- ARHGAP8 (Rho GTPase activating protein 8)
- LOC107049991 (EH domain-containing protein 2-like)
- SORL1 (sortilin related receptor 1)
